Organism: Schizosaccharomyces pombe
Source: PomBase single-locus phenotype annotations

Genes whose perturbation gives this phenotype (1):
- clr4 (histone lysine H3-K9 methyltransferase (Suv39) Clr4): clr4-IDR-Mut3 (amino_acid_mutation, Not assayed or wild type, Enzyme assay data) PMID:40923761; clr4-IDR-Mut2 (amino_acid_mutation, Not assayed or wild type, Enzyme assay data) PMID:40923761; clr4-IDR-Mut1 (amino_acid_mutation, Not assayed or wild type, Enzyme assay data) PMID:40923761; 1 more

Phenotype: FYPO:0010047
Identifier: FYPO:0010047
